abnormal pancreatic acinar cell physiology
Mus musculus, Mouse Genome Informatics, Mammalian Phenotype annotations of single-gene genotypes

any functional anomaly of the secretory cells of the exocrine pancreas that produce fluid containing digestive enzymes

Identifier: MP:0009147
Parent terms: is a abnormal exocrine pancreas physiology
Child terms with annotated genes: abnormal pancreatic amylase secretion (1)

Genes whose perturbation gives this phenotype (2):
- Ccpg1 (cell cycle progression 1): Ccpg1<tm1a(EUCOMM)Hmgu>/Ccpg1<tm1a(EUCOMM)Hmgu> PMID:29290589
- Bhlha15 (basic helix-loop-helix family, member a15): Bhlha15<tm3(cre/ERT2)Skz>/Bhlha15<tm3(cre/ERT2)Skz> PMID:22510200
